microRNA set: AGTR1
Species: Homo sapiens
Database: miEAA, miRTarBase mature

microRNAs (5):
- hsa-miR-410-3p
- hsa-miR-124-3p
- hsa-miR-26b-5p
- hsa-miR-155-5p
- hsa-miR-34a-5p
